Set: Elephantiasis, Filarial
Species: Homo sapiens
Database: Harmonizome dataset HuGE Navigator Gene-Phenotype Associations
Set type: phenotype
Association: gene-phenotype associations by automated GWAS curation
Measurement: genetic association by text-mining

Genes (9):
TNFRSF1B, MBL2, TLR2, TGFB1, VEGFA, CHIT1, CTLA4, TLR4, EDN1
